autosomal recessive nonsyndromic deafness 30
Homo sapiens, Alliance of Genome Resources disease annotations

An autosomal recessive nonsyndromic deafness that is characterized by prelingual onset with severe to profound, stable hearing loss and has material basis in mutations in the MYO3A gene on chromosome 10p12.1.

Identifier: DOID:0110489
Synonyms: autosomal recessive deafness 30; AUTOSOMAL RECESSIVE NONSYNDROMIC HEARING LOSS 30; DFNB30; MYO3A-RELATED CONDITION
Parent terms: is a autosomal recessive nonsyndromic deafness
Evidence codes: IAGP association of genotype and phenotype; IEA electronic annotation

Associated genes (1):
- MYO3A (myosin IIIA): implicated via orthology, IEA based on Myo3a (Mmu) | implicated, IAGP
